Prox1
Mus musculus, miEAA, TransmiR Transcription factors precursor

microRNAs (106):
mmu-mir-7664, mmu-mir-7212, mmu-mir-6387, mmu-mir-7086, mmu-mir-12201, mmu-mir-1968, mmu-mir-6972, mmu-mir-455, mmu-mir-5134, mmu-mir-12198, mmu-mir-3075, mmu-mir-7668, mmu-mir-687, mmu-mir-1931, mmu-mir-3073b, mmu-mir-12184, mmu-mir-6993, mmu-mir-6978, mmu-mir-6917, mmu-mir-6415, mmu-mir-5121, mmu-mir-7661, mmu-mir-3082, mmu-mir-378a, mmu-mir-7678,
mmu-mir-6349, mmu-mir-698, mmu-mir-6942, mmu-mir-1904, mmu-mir-6962, mmu-mir-3473g, mmu-mir-7015, mmu-mir-1960, mmu-mir-28a, mmu-mir-3073a, mmu-mir-7687, mmu-mir-7671, mmu-mir-5124a, mmu-mir-6715, mmu-mir-3969, mmu-mir-3084-1, mmu-mir-6969, mmu-mir-7078, mmu-mir-709, mmu-mir-12185, mmu-mir-7650, mmu-mir-6945, mmu-mir-6947, mmu-mir-7077, mmu-mir-877,
mmu-mir-5100, mmu-mir-7116, mmu-mir-24-1, mmu-mir-3079, mmu-let-7c-2, mmu-mir-7087, mmu-mir-7057, mmu-mir-122, mmu-mir-592, mmu-mir-23b, mmu-mir-27b, mmu-mir-211, mmu-mir-3101, mmu-mir-26b, mmu-let-7b, mmu-mir-7085, mmu-mir-3103, mmu-mir-5128, mmu-mir-101c, mmu-mir-130a, mmu-mir-7657, mmu-mir-6995, mmu-mir-3968, mmu-mir-7676-2, mmu-mir-5123,
mmu-mir-3084-2, mmu-mir-505, mmu-mir-148b, mmu-mir-6908, mmu-mir-7001, mmu-mir-12196, mmu-mir-107, mmu-mir-7240, mmu-mir-6911, mmu-mir-1981, mmu-mir-148a, mmu-mir-7684, mmu-mir-6965, mmu-mir-7043, mmu-mir-483, mmu-mir-704, mmu-mir-21a, mmu-mir-499, mmu-mir-484, mmu-mir-7019, mmu-mir-6936, mmu-mir-5104, mmu-mir-1192, mmu-mir-31, mmu-mir-6392,
mmu-mir-1938, mmu-mir-101a, mmu-mir-5623, mmu-mir-7022, mmu-mir-6353, mmu-mir-1948
